antibacterial humoral response (GO:0019731)
Homo sapiens, miEAA, GO Annotations indirect mature

microRNAs (342):
hsa-miR-520e-3p hsa-miR-302a-5p hsa-miR-4755-3p hsa-miR-302c-3p hsa-miR-767-5p hsa-miR-3176 hsa-miR-4304 hsa-miR-3652 hsa-miR-3935 hsa-miR-6797-5p hsa-miR-6747-3p hsa-miR-8081 hsa-miR-4284 hsa-miR-331-5p hsa-miR-6867-5p hsa-miR-151b hsa-miR-4745-5p hsa-miR-183-5p hsa-miR-520g-3p hsa-miR-373-3p hsa-miR-6845-3p hsa-miR-6129 hsa-miR-7161-5p hsa-miR-4758-5p hsa-miR-4277
hsa-miR-4267 hsa-miR-20a-5p hsa-miR-122-5p hsa-miR-1245b-5p hsa-miR-143-3p hsa-miR-103a-3p hsa-miR-526b-3p hsa-miR-186-5p hsa-miR-4312 hsa-miR-146a-3p hsa-miR-92b-3p hsa-miR-4530 hsa-miR-1229-5p hsa-miR-4768-5p hsa-miR-6126 hsa-miR-6856-5p hsa-miR-4649-3p hsa-miR-6773-3p hsa-miR-1184 hsa-miR-3122 hsa-miR-106b-5p hsa-miR-302d-3p hsa-miR-424-5p hsa-miR-578 hsa-miR-4722-3p
hsa-miR-6812-3p hsa-miR-548ar-3p hsa-miR-4667-3p hsa-miR-214-3p hsa-miR-4430 hsa-miR-6833-3p hsa-let-7i-5p hsa-miR-302a-3p hsa-miR-4694-3p hsa-miR-6499-3p hsa-miR-5089-5p hsa-miR-548az-3p hsa-miR-3161 hsa-miR-4712-3p hsa-miR-936 hsa-miR-4695-3p hsa-miR-6839-5p hsa-miR-744-5p hsa-miR-520d-3p hsa-miR-412-3p hsa-miR-6514-5p hsa-miR-363-5p hsa-miR-4478 hsa-miR-7110-3p hsa-miR-485-5p
hsa-miR-10b-5p hsa-miR-6837-3p hsa-miR-590-3p hsa-miR-1238-5p hsa-miR-3159 hsa-miR-4483 hsa-let-7d-5p hsa-miR-3158-5p hsa-miR-152-3p hsa-miR-339-5p hsa-miR-4728-5p hsa-miR-4524a-3p hsa-miR-548az-5p hsa-miR-6127 hsa-miR-548u hsa-miR-2110 hsa-miR-652-3p hsa-miR-19a-3p hsa-miR-5197-5p hsa-miR-30c-5p hsa-miR-577 hsa-miR-615-3p hsa-miR-6854-5p hsa-miR-5587-5p hsa-miR-409-3p
hsa-miR-6745 hsa-miR-6754-3p hsa-miR-3198 hsa-miR-296-3p hsa-miR-5697 hsa-miR-6513-5p hsa-miR-2115-3p hsa-miR-139-3p hsa-let-7b-5p hsa-miR-4481 hsa-miR-6883-5p hsa-miR-7-5p hsa-miR-5589-5p hsa-miR-6815-5p hsa-miR-3927-5p hsa-miR-7160-5p hsa-miR-1205 hsa-miR-3135b hsa-miR-186-3p hsa-miR-155-5p hsa-miR-218-5p hsa-miR-6873-3p hsa-miR-1470 hsa-miR-665 hsa-miR-145-5p
hsa-miR-520b-3p hsa-miR-93-5p hsa-miR-4731-5p hsa-miR-4501 hsa-miR-1289 hsa-miR-1292-5p hsa-miR-33b-5p hsa-miR-6864-3p hsa-miR-450b-3p hsa-miR-3191-5p hsa-miR-124-3p hsa-miR-6748-5p hsa-miR-6088 hsa-miR-3115 hsa-miR-5582-5p hsa-miR-605-3p hsa-miR-656-5p hsa-miR-877-3p hsa-miR-6728-3p hsa-miR-1-3p hsa-miR-1910-3p hsa-miR-1225-5p hsa-miR-138-5p hsa-miR-192-5p hsa-miR-15b-5p
hsa-miR-6740-3p hsa-miR-6130 hsa-miR-33a-5p hsa-miR-3620-3p hsa-miR-450a-1-3p hsa-miR-512-3p hsa-miR-548e-3p hsa-miR-6758-5p hsa-miR-338-3p hsa-miR-4766-5p hsa-miR-6839-3p hsa-miR-6764-5p hsa-miR-202-3p hsa-miR-10a-5p hsa-miR-1976 hsa-let-7f-5p hsa-miR-18b-3p hsa-miR-6790-5p hsa-miR-302e hsa-miR-6832-5p hsa-miR-4708-5p hsa-miR-8057 hsa-miR-4659b-3p hsa-miR-1293 hsa-miR-4458
hsa-miR-299-5p hsa-miR-6769a-5p hsa-miR-6857-5p hsa-miR-548a-3p hsa-miR-4500 hsa-miR-4726-3p hsa-miR-4507 hsa-miR-4534 hsa-miR-6766-5p hsa-miR-423-5p hsa-miR-574-5p hsa-miR-215-5p hsa-miR-24-3p hsa-miR-1915-3p hsa-miR-3664-5p hsa-miR-3940-5p hsa-miR-5584-3p hsa-miR-6822-3p hsa-miR-511-3p hsa-miR-6878-3p hsa-miR-629-5p hsa-miR-6780a-5p hsa-miR-6738-3p hsa-miR-6884-5p hsa-miR-223-5p
hsa-miR-3160-5p hsa-miR-6770-5p hsa-miR-498-5p hsa-miR-6840-3p hsa-miR-9-3p hsa-miR-103a-2-5p hsa-miR-8082 hsa-miR-6809-3p hsa-miR-5197-3p hsa-miR-6873-5p hsa-miR-22-5p hsa-miR-4309 hsa-miR-6511a-5p hsa-miR-6796-3p hsa-miR-3922-3p hsa-miR-372-3p hsa-miR-146a-5p hsa-miR-5693 hsa-miR-562 hsa-let-7c-5p hsa-miR-3913-5p hsa-miR-4757-5p hsa-miR-3929 hsa-miR-4778-5p hsa-miR-6825-5p
hsa-miR-504-3p hsa-miR-320a-3p hsa-miR-520c-3p hsa-miR-599 hsa-miR-519d-3p hsa-miR-520h hsa-miR-302b-3p hsa-miR-148b-3p hsa-miR-4770 hsa-miR-4778-3p hsa-miR-4775 hsa-miR-544a hsa-miR-6879-3p hsa-miR-335-5p hsa-miR-4279 hsa-miR-218-2-3p hsa-miR-5195-3p hsa-miR-6727-3p hsa-miR-6756-5p hsa-miR-3691-3p hsa-miR-6810-5p hsa-miR-342-3p hsa-miR-4756-3p hsa-let-7e-5p hsa-miR-7151-3p
hsa-miR-9500 hsa-miR-522-3p hsa-miR-497-5p hsa-miR-3922-5p hsa-miR-34a-5p hsa-miR-361-5p hsa-miR-20b-5p hsa-miR-143-5p hsa-miR-8060 hsa-miR-4658 hsa-miR-129-5p hsa-miR-5695 hsa-miR-6785-5p hsa-miR-3175 hsa-miR-3142 hsa-miR-769-3p hsa-miR-874-3p hsa-miR-298 hsa-miR-1276 hsa-miR-3157-3p hsa-miR-1827 hsa-miR-548g-3p hsa-miR-17-3p hsa-miR-873-3p hsa-miR-454-5p
hsa-miR-6133 hsa-miR-6778-3p hsa-miR-1249-5p hsa-miR-4796-3p hsa-miR-6802-5p hsa-miR-6504-3p hsa-miR-6792-5p hsa-miR-212-5p hsa-miR-6769b-5p hsa-miR-31-5p hsa-miR-500b-3p hsa-miR-520a-3p hsa-miR-1281 hsa-miR-17-5p hsa-miR-6728-5p hsa-miR-224-3p hsa-miR-4743-3p hsa-miR-6865-5p hsa-miR-887-5p hsa-miR-758-5p hsa-miR-5580-3p hsa-miR-98-5p hsa-miR-4435 hsa-miR-455-3p hsa-miR-942-5p
hsa-miR-106a-5p hsa-miR-378j hsa-miR-92a-3p hsa-miR-548f-3p hsa-miR-4678 hsa-miR-4510 hsa-miR-548t-5p hsa-miR-584-5p hsa-let-7g-5p hsa-miR-1228-3p hsa-miR-4670-3p hsa-miR-5698 hsa-miR-760 hsa-miR-636 hsa-miR-16-5p hsa-miR-3672 hsa-miR-150-5p hsa-let-7a-5p hsa-miR-627-3p hsa-miR-148a-3p hsa-miR-625-5p hsa-miR-484 hsa-miR-6838-5p hsa-miR-9-5p hsa-miR-1180-3p
hsa-miR-450a-2-3p hsa-miR-4493 hsa-miR-151a-5p hsa-miR-140-3p hsa-miR-320b hsa-miR-4294 hsa-miR-324-3p hsa-miR-509-3p hsa-miR-26b-5p hsa-miR-3190-5p hsa-miR-149-3p hsa-miR-15a-5p hsa-miR-6744-3p hsa-miR-6817-3p hsa-miR-23a-3p hsa-miR-4659a-3p hsa-miR-195-5p
